Abruzzo-Erickson syndrome ORPHA:921
Homo sapiens, Enrichr library Orphanet Augmented 2021

Set type: genes associated with a disease
Resource: http://www.orphadata.org/

Genes (101):
- AC005307
- ADAMTS19 (ADAM metallopeptidase with thrombospondin type 1 motif 19)
- ADAMTS20 (ADAM metallopeptidase with thrombospondin type 1 motif 20)
- APELA (apelin receptor early endogenous ligand)
- C1orf94 (chromosome 1 open reading frame 94)
- C2orf78 (chromosome 2 open reading frame 78)
- C4orf51 (chromosome 4 open reading frame 51)
- CABS1 (calcium binding protein, spermatid associated 1)
- CAPN6 (calpain 6)
- CATSPER4 (cation channel sperm associated 4)
- CDX4 (caudal type homeobox 4)
- CENPVL1 (centromere protein V like 1)
- CENPVL3 (centromere protein V like 3)
- CER1 (cerberus 1, DAN family BMP antagonist)
- CLDN6 (claudin 6)
- CNMD (chondromodulin)
- CRIPTO (cripto, EGF-CFC family member)
- CRYGB (crystallin gamma B)
- CRYGEP (crystallin gamma E, pseudogene)
- CRYGFP (crystallin gamma F, pseudogene)
- DAZL (deleted in azoospermia like)
- DCAF12L1 (DDB1 and CUL4 associated factor 12 like 1)
- DCAF12L2 (DDB1 and CUL4 associated factor 12 like 2)
- DMRTB1 (DMRT like family B with proline rich C-terminal 1)
- DPPA2 (developmental pluripotency associated 2)
- DPPA4 (developmental pluripotency associated 4)
- DPPA5 (developmental pluripotency associated 5)
- FAM220CP (family with sequence similarity 220 member C, pseudogene)
- FBN3 (fibrillin 3)
- FGF4 (fibroblast growth factor 4)
- GARIN1B (golgi associated RAB2 interactor 1B)
- GDF3 (growth differentiation factor 3)
- GET1P1 (GET1 pseudogene 1)
- GLT6D1 (glycosyltransferase 6 domain containing 1)
- GNAQP1 (G protein subunit alpha q pseudogene 1)
- GPR50 (G protein-coupled receptor 50)
- GRID2 (glutamate ionotropic receptor delta type subunit 2)
- GRPR (gastrin releasing peptide receptor)
- GUCA1A (guanylate cyclase activator 1A)
- HES3 (hes family bHLH transcription factor 3)
- L1TD1 (LINE1 type transposase domain containing 1)
- LAMA1 (laminin subunit alpha 1)
- LEFTY2 (left-right determination factor 2)
- LHFPL1 (LHFPL tetraspan subfamily member 1)
- LIN28A (lin-28 RNA binding posttranscriptional regulator A)
- LY6L (lymphocyte antigen 6 family member L)
- MAGEB3 (MAGE family member B3)
- MAN1A2P1 (mannosidase alpha class 1A member 2 pseudogene 1)
- MARCHF11 (membrane associated ring-CH-type finger 11)
- MYO3A (myosin IIIA)
- NANOGP8 (Nanog homeobox retrogene P8)
- NMNAT1P3 (NMNAT1 pseudogene 3)
- NMRK2 (nicotinamide riboside kinase 2)
- OPTC (opticin)
- OR52A1 (olfactory receptor family 52 subfamily A member 1)
- OR5H2 (olfactory receptor family 5 subfamily H member 2)
- OR5H6 (olfactory receptor family 5 subfamily H member 6)
- OR5H7P (olfactory receptor family 5 subfamily H member 7 pseudogene)
- OR5H8 (olfactory receptor family 5 subfamily H member 8 (gene/pseudogene))
- OTX2 (orthodenticle homeobox 2)
- PAICSP7 (phosphoribosylaminoimidazole carboxylase, phosphoribosylaminoimidazole succinocarboxamide synthetase pseudogene 7)
- PKP4P1 (plakophilin 4 pseudogene 1)
- PLA2G3 (phospholipase A2 group III)
- POU5F1 (POU class 5 homeobox 1)
- PRM1 (protamine 1)
- PROKR1 (prokineticin receptor 1)
- PSKH2 (protein serine kinase H2)
- RNASEH1P1 (ribonuclease H1 pseudogene 1)
- RNASEH1P2 (ribonuclease H1 pseudogene 2)
- RTP1 (receptor transporter protein 1)
- SALL4 (spalt like transcription factor 4)
- SELENOV (selenoprotein V)
- SHISAL2B (shisa like 2B)
- SLC25A3P1 (solute carrier family 25 member 3 pseudogene 1)
- SLC7A3 (solute carrier family 7 member 3)
- SPATA16 (spermatogenesis associated 16)
- SPATA31A1 (SPATA31 subfamily A member 1)
- SPMIP9 (sperm microtubule inner protein 9)
- SSX4 (SSX family member 4)
- SSX4B (SSX family member 4B)
- SUPT20HL2 (SUPT20H like 2)
- TACR3 (tachykinin receptor 3)
- TBC1D3P7 (TBC1 domain family member 3 pseudogene 7)
- TBX22 (T-box transcription factor 22)
- TBXT (T-box transcription factor T)
- TENT5D (terminal nucleotidyltransferase 5D)
- TERF1 (telomeric repeat binding factor 1)
- TET1P1 (tet methylcytosine dioxygenase 1 pseudogene 1)
- TEX13B (testis expressed 13B)
- THSD7B (thrombospondin type 1 domain containing 7B)
- TUBA3C (tubulin alpha 3c)
- UCMA (upper zone of growth plate and cartilage matrix associated)
- UGT3A2 (UDP glycosyltransferase family 3 member A2)
- UNC5D (unc-5 netrin receptor D)
- VASH2 (vasohibin 2)
- VN1R51P (vomeronasal 1 receptor 51 pseudogene)
- VRTN (vertebrae development associated)
- WNT8A (Wnt family member 8A)
- ZIC3 (Zic family zinc finger 3)
- ZNF705D (zinc finger protein 705D)
- ZSCAN10 (zinc finger and SCAN domain containing 10)
